Motor Neuron Disease, Upper
Homo sapiens, DisGeNET, all sources

UMLS: C0521659
Class: Disease or Syndrome

Score 0.3 or more (4):
SOD1, VIM, PNPLA6, PRDX3

Score below 0.1, mostly text-mined (3):
DYNC1H1, ALS2, VPS37A
